lung development
Bos taurus, Gene Ontology annotations

The process whose specific outcome is the progression of the lung over time, from its formation to the mature structure. In all air-breathing vertebrates the lungs are developed from the ventral wall of the oesophagus as a pouch which divides into two sacs. In amphibians and many reptiles the lungs retain very nearly this primitive sac-like character, but in the higher forms the connection with the esophagus becomes elongated into the windpipe and the inner walls of the sacs become more and more divided, until, in the mammals, the air spaces become minutely divided into tubes ending in small air cells, in the walls of which the blood circulates in a fine network of capillaries. In mammals the lungs are more or less divided into lobes, and each lung occupies a separate cavity in the thorax.

Identifier: GO:0030324
Parent terms: is a animal organ development; part of respiratory tube development; part of respiratory system development
Child terms with annotated genes: lung alveolus development (9); lung morphogenesis (4); lung vasculature development (5); lung epithelium development (6); bronchiole development (1); lung growth (2); lung cell differentiation (2); mesenchymal cell proliferation involved in lung development (1)
Aspect: biological process
Evidence codes: IBA biological aspect of ancestor; IEA electronic annotation; ISS sequence or structural similarity

Genes annotated directly (2):
- CHI3L1 (chitinase 3 like 1): involved in, IEA; ISS
- FGF7 (fibroblast growth factor 7): involved in, IBA

Genes annotated directly: involved in, IEA (12):
DNAAF1 LOXL3 CCDC40 BLOC1S6 BMPR2 STRA6 BAG6 NPHP3 FOXF1 YWHAZ ABCA3 PROX1

Genes annotated directly: involved in, ISS (4):
- CEBPA (CCAAT enhancer binding protein alpha)
- MMP14 (matrix metallopeptidase 14)
- RAB3A (RAB3A, member RAS oncogene family)
- WNT5A (Wnt family member 5A)

Further genes annotated to more specific terms (14):
BMP4 CLDN18 CTSH FGF10 FOXJ1 GRHL2 IGFBP5 NFIB PKD1 PKDCC RCN3 SFTPD TBX2 TCF21
